Phenotype: decreased circulating resistin level
Species: Mus musculus
Database: Mouse Genome Informatics, Mammalian Phenotype annotations of single-gene genotypes
Description: less than the expected blood concentration of this cysteine-rich peptide hormone, derived from adipose tissue, that is implicated in the modulation of insulin activity, energy, glucose, and lipid homeostasis
Identifier: MP:0014574
Synonyms: decreased circulating RETN concentration; reduced blood resistin amount
Parent terms: is a abnormal circulating resistin level

Genes whose perturbation gives this phenotype (2):
- Bcat2 (branched chain aminotransferase 2, mitochondrial): Bcat2<tm1.2Clyn>/Bcat2<tm1.2Clyn> PMID:17767905
- Abhd6 (abhydrolase domain containing 6): Abhd6<tm1a(EUCOMM)Hmgu>/Abhd6<tm1a(EUCOMM)Hmgu> PMID:26997277
